hepatocyte growth factor receptor signaling pathway
Macaca mulatta, Gene Ontology annotations

The series of molecular signals initiated by a ligand binding to a hepatocyte growth factor receptor, and ending with the regulation of a downstream cellular process, e.g. transcription.

Identifier: GO:0048012
Synonyms: HGF receptor signaling pathway; HGF receptor signalling pathway
Parent terms: is a cell surface receptor protein tyrosine kinase signaling pathway
Aspect: biological process
Evidence codes: IBA biological aspect of ancestor; IEA electronic annotation

Genes annotated directly (2):
- HGF (hepatocyte growth factor): involved in, IEA; IBA
- MUC20 (mucin 20, cell surface associated): involved in, IBA; IEA

Genes annotated directly: involved in, IEA (4):
- NRP1 (neuropilin 1)
- PAK1 (p21 (RAC1) activated kinase 1)
- MET (MET proto-oncogene, receptor tyrosine kinase)
- BCAR1 (BCAR1 scaffold protein, Cas family member)
